peripheral neuron
Danio rerio, Alliance of Genome Resources curated wild-type expression

Identifier: ZFA:0009063
Synonyms: peripheral neurons
Parent terms: is a neuron neural crest derived; is a neuron
Aspect: zebrafish anatomy

Genes expressed here (3):
- cadm3 (cell adhesion molecule 3): (Hatching:Long-pec, immunohistochemistry) PMID:21456004; (Pharyngula:Prim-5, immunohistochemistry) PMID:21456004
- mbpa (myelin basic protein a): (Larval:Day 5, immunohistochemistry) PMID:16581508
- prkcea (protein kinase C, epsilon a): (Larval:Day 6, immunohistochemistry) PMID:17403595; (Hatching:Long-pec, immunohistochemistry) PMID:17403595; 1 more
